Relations of Homo sapiens MOCS1 in MSigDB transcription factor motif sets, through Pathway Commons

MOCS1 has its expression controlled by MAZ.